Factor: E2f3 (E2F transcription factor 3)
Organism: Mus musculus
Source: ChIP-Atlas target genes
Method: ChIP-seq peaks within 1 kb of the transcription start site, averaged over public experiments; at most 1,000 genes are listed

Genes ranked by mean peak score (1000):
Trmt2a, Ranbp1, Rps20, Neil3, Oasl1, Brca2, Alms1, Srsf1, Pim1, Wdhd1, Socs4, H4c14, Pold3, Asmt, Atl3, Ppp1r16a, Kif13b, Prim1, Tuba1b, Msh6, Rmi2, Azin1, Med9, H4c1, H3c1,
Slbp, H4c6, Atad2, Wdr76, Mfap1a, Rfc4, Mdc1, Ezh2, Mcm3, Ncapg2, H2az2, Zfat, Ubap2, H3c15, H3c14, Glra1, Cc2d1a, Brme1, Pcna, Snx5, Mgme1, Wee1, Nhlrc2, Dclre1a, Dnajc9,
Cdca7, Cnot6, Vars1, D17H6S56E-5, E2f3, Pclaf, Gins2, Gpr19, Nop58, Cenps, Pbk, Cdca4, Cdk1, Mxd3, U2af1, Srsf10, Fuom, Srsf4, Hmgn2, Psmc4, Ppp1r7, Pask, Mki67, Alg8, Tmpo,
Slc9a5, Fhod1, Rab8a, Usp37, Cnot9, H3c8, Incenp, Pidd1, Anapc5, Siva1, Nbn, E2f8, Haus6, Nolc1, Rif1, Prkdc, Mcm4, Pola2, Hspa8, Nadk2, Rrm2, Pds5b, Oser1, Cdc6, Tfdp1,
Haus4, Fbxo48, Mms22l, Bard1, Rnf168, Srrm1, Zfp367, Ctcf, Sars2, Mrps12, Ssrp1, Ugp2, Stn1, Casp8ap2, Dnmt1, Zfp687, Mmaa, Rfc1, Phactr4, Hinfp, Rad54b, Hmbs, Gins3, Nasp, Iqgap3,
Usp5, Cdca3, Arrb2, H2bc12, H2ac12, Clcc1, Naa16, Chaf1b, Cdkn2a, Tcf19, Cchcr1, H2bc15, H2ac15, Ipp, Casp7, Ddx39b, Med6, H2ax, Mcm6, Gabpb2, Zfp280d, Atad5, Fbxo47, Fam90a1b, Apoo,
Anp32e, Ppia, Cmc2, Cenpn, Hnrnpa3, Zfp948, Mybl2, Ccne1, Rsrc2, Naa40, Kntc1, Nup85, Zfp383, Rrm1, Zgrf1, Larp7, Nup50, Vmn2r4, Sart3, Iscu, Ing4, Hmgb2, Msh5, Chaf1a, Fam111a,
Nbr1, Kif2c, Brca1, Rbm3, Nuf2, Mycn, Ccng2, Ccdc82, Cdkn2c, Fignl1, Tcf3, Otud4, Top2a, Kras, Dpysl2, Cdk2, Fmnl3, Cdk19, Smim33, Raver1, Cdc7, H2bc7, H2ac7, Elof1, Aurkb,
Zw10, Zbtb14, Ipo9, Primpol, Casp3, Agfg2, Hint1, Ipo5, Chek1, Ptbp3, Ankle1, Cd2bp2, Paxip1, Mto1, Micu1, Irf2bp1, Fbxo5, Erdr1x, Cdt1, Hpf1, Gtpbp1, Hnrnpul1, Fancl, Dck, Exosc6,
Ddx20, Polr2a, Nup153, Txndc12, Tfb1m, Btf3l4, Lin52, Aldh6a1, Fxn, Polr2m, Tmco1, Brip1, A430005L14Rik, Ccne2, Rbl1, Ccnl1, Atf6, Timeless, Rad51, Pitpnb, Zfp511, Tubgcp2, Mtrr, Fastkd3, Nucks1,
Gmnn, Mbd4, Ift122, Ppat, Paics, Btbd10, Ubr7, H3c2, Gon7, Gm20604, Coq2, Mapk3, Cep41, Dek, Ttc32, Lrr1, Esco2, Ran, Jpt2, Pole4, Chd1l, Tra2b, Dop1a, Depdc5, Stmn1,
Exoc6, Zfpl1, Cdca5, Vps26b, Trim27, Ppp1ccb, Ppp1cc, Ncapd3, Smc6, Gen1, Ccnb2, Ncapd2, Mrpl51, Dgcr8, Nup62, Il4i1b, Atf5, Asxl1, Cenpf, Chn1, Pds5a, Ppil4, Nxt1, Actn4, Macroh2a1,
Cenpb, Tmem258, Fen1, Pelp1, Mthfd1l, Kpna3, Zmynd19, Bnip5, Foxn2, E2f2, Donson, Zfp689, Cdc45, Tfap4, Spice1, Ube2s, Pole2, Polr1f, Fchsd2, Timm50, Zfp1001, Gins1, Sumo2, Uba2, Myc,
Kif23, Hells, Tonsl, Ost4, Whr1, Dxo, Nudcd2, Hmmr, Tfrc, Bub1, Misp, Calu, Ubxn6, Hdgfl2, Ift140, Cramp1, Adss, Slc25a27, Cyp39a1, Zfp934, Mcm7, Ap4m1, Sgo1, Tcof1, Kctd9,
Cdca2, Tex30, Pabpc1, Rpa2, Zswim9, Mcm5, Lig1, Mcph1, Rpl3, Cntrl, Pold2, Pdzd8, Ticrr, Tmem143, Syngr4, Mcmbp, Cenpc1, Vps26c, Dhrs13, Ccdc9, Zbtb8os, Rbbp4, Psma1, Irs2, Rps3a1,
Ppil1, Trim33, Ark2n, Mettl9, Abca15, E2f1, Pcif1, Ddx59, Zcwpw1, Hmgxb4, Fzd5, Cdc25a, Atl2, Fanca, Smpd4, Cep295, Birc5, Xrcc4, Tmem167, Snx24, Mrps18c, Helq, Cdkal1, Smc1a, Ribc1,
Naprt, Srsf3, Kbtbd6, Ccdc57, Rnaseh2b, Matr3, Depdc1a, Tra2a, Numb, Plekhg2, Haus5, Ctps1, Cdca8, Airim, Zfp644, H4c12, Opn3, Gatad1, Fem1c, Hnrnpa1, Cbx5, Tti1, Rprd1b, Rhno1, Foxm1,
Gm3325, Cox8a, Slfn9, Scaf1, Pacsin2, Igsf8, H4c4, Tnks, Seh1l, Cdkn2d, Zfp62, Rad51ap1, Ferry3, Rer1, Morn1, Msh2, Amigo1, Trip13, Brd9, Syce2, Casp8, B230219D22Rik, Pars2, Mageb3, Ctdspl2,
Spc25, Lrrfip1, Crebzf, Ttll5, Erg28, Cep250, Sbf2, Emsy, Sae1, Rcc1, Anapc11, Alyref, Txnl1, Ska1, Zbtb45, Tmub2, Rad9a, Rint1, Yme1l1, Rnf146, Mastl, Zfp787, Rgmb, Nnt, Eri1,
Slc39a9, Erh, Fus, Akap11, Ctnna3, Pfas, H4c11, Rad50, Xndc1, Rnf121, Fryl, Uhrf1, Maz, Smc5, Ranbp3, Baz1b, Pnpla8, Shc1, Pbrm1, Larp4b, Cks1b, Luc7l2, Myb, Rfc2, Fanci,
Mis12, Derl2, Cenph, Crtc1, Blm, Slc6a20a, Psmg2, Cep76, Srsf2, Mfsd11, Tmtc3, Cep290, Appl1, Hnrnpf, Gtf2a1, Glg1, Txn1, Nup188, Dolk, Nup58, Mier1, Cep152, Cisd2, Pum2, Zdhhc3,
Exosc7, Usp1, Nudt2, Kif24, Dhx15, Prelid3b, Cirbp, Knl1, D3Ertd751e, Scgb2b18, Rnf8, Fadd, Ttc28, Tsen15, Rabl6, Agbl3, U2surp, Ttf2, Tubgcp3, Ppwd1, Pias1, Cenpk, Plk1, Tsen34, Mfap3l,
Kctd1, Ppp4r3a, Toe1, Ptma, Mutyh, Mad2l2, Haspin, Ncaph, H2bc11, H2ac11, Kif15, 1110059G10Rik, Rfwd3, Dnai4, Ptpra, Topbp1, Fam76b, Cep57, G3bp1, Rev3l, 2310057M21Rik, Atp6v1c1, Fbxo42, AW549877, Casp2,
Arhgap20, Sinhcaf, Nr1d2, Hmga1b, Hmga1, Sec11c, Fbxo7, Anp32b, Elf3, Tk1, Senp8, Myo9a, Ccnf, Afmid, H3c3, Rbbp5, Zfand2a, Rfc5, Cntln, Snx8, Scgb2b11, Shq1, Iws1, Yars1, Utp3,
S100pbp, Npm1, Inafm1, Meaf6, Espl1, Pdia6, Polr1g, Zfp382, Kdm4c, Scgb2b10, Ino80e, Hirip3, Ifi30, Bsg, Rnf4, Pax6, Tns3, Racgap1, Cgas, Scgb2b6, Pola1, Zfp46, Cfap45, Aunip, Mapk7,
H2bc6, Cmya5, Gpank1, Csnk2b, Stx12, Pitrm1, Fbxl19, Dnmbp, Canx, Bbc3, Wdr90, Dscc1, Qtrt2, Ccdc191, Ncaph2, Lmf2, Slc18a1, Atp6v1b2, Scgb2b20, Ccdc138, Slc7a1, Lmnb1, Taok2, Dut, Rnf7,
Vps13b, Tmem245, Tent2, Snrnp48, Gtf2a2, Pofut1, Plagl2, Mcm10, Nrm, Bod1l, Pou2f1, Wdr45b, Ccdc107, Ddost, Cmss1, Rasl2-9, Wdr4, Tfdp2, Optn, Kmt5c, Mospd2, Fancb, Zfp688, Mad2l1, Oard1,
Nfya, Psip1, Zranb3, R3hdm1, Rsrc1, Psap, Usp43, Ing2, Sac3d1, Obi1, Rbm4b, Hemgn, Suz12, Pkmyt1, Foxk2, Zfp180, Xpnpep3, St13, Zdhhc15, Smc4, Ift80, Hnrnpab, H2az1, Cd46, Spop,
Tada2a, Smc3, Prim2, Id3, Smg9, Ywhah, Tatdn3, Nsl1, Pwwp3a, Skp2, Lmbrd2, Dbr1, Zfp706, Tcirg1, Skic2, Pcmt1, Nelfe, Ets1, Xtbd1, Rb1, Scgb2b7, Cmc1, Smarcc1, Sephs1, Dapk2,
Rsbn1, Tcp1, Mrpl18, Vat1, Ccna2, Prpf40a, Arl6ip6, Trmo, Fancc, Cops3, Ppp1r2, Isy1, Tmem267, Taf6, Sfr1, Map4, Cnpy4, Dazap1, Nap1l1, Elovl7, Trim37, Lipt2, Tmem209, Ssmem1, Zfp628,
Snrpd3, Ndc80, Gucd1, Cep128, Slc35e1, Idi1, Tmem259, Scgb2b2, Tmem80, Deaf1, Jazf1, Xkr5, Rpl35a, Itfg2, Iqcg, Fbln1, Pdia5, Tesk2, Rrp1b, 1700025G04Rik, Nudt4, Or8h8, Cad, Tex9, Sowahc,
Septin10, Sash3, Brpf3, Fbxl20, Tpm3, Jade1, H3f3a, Rnf26, Pold1, Cfap20, Abcd3, Thoc3, Msh3, Dhfr, Dctn4, Mthfd1, Mtch1, P4hb, Crybg1, Commd9, Pwwp2a, Dipk1b, Cdca7l, Diaph3, Pank2,
Exo1, Hnrnpl, Zfp213, Osgin2, Ap1s1, Zpbp, Slc35b2, Cabcoco1, Phf7, Bap1, Sass6, Pole3, Gdf15, Ccdc167, 4933430I17Rik, Tpk1, Lhx2, Fam114a1, Ddc, Anln, Matcap2, Stil, Atp13a3, Meiosin, Dnajc11,
Zfp420, Spidr, Smyd4, Rpa1, Ndufb8, Dpy30, Zfp808, Sdc1, Bicc1, Mon1b, Mlf1, Fsd1l, Ywhae, Spc24, Prr14l, Lsm5, Nutf2, Ppp1r10, Nanp, Fam222a, Scaf8, Coa7, Pgghg, Lrrc8b, Cfdp1,
Limk2, Cstf2t, Adh5, Rcbtb1, Stk35, Dpy19l1, Zfp189, Sec24a, Prkar2b, Nfatc2ip, Mrpl50, Srpra, Foxred1, Ctc1, Cherp, Bckdk, Ppp4r4, Zfp219, Rab10, Gnb1l, Tor1aip2, Tor1aip1, Dcaf1, Rab23, Crybg3,
Akip1, Sack1d, Ythdc2, Ppp6r1, Thrap3, Rnps1, Ccser2, Misp3, Hexim2, Gar1, Eepd1, Dnajc8, Atp5if1, Ubqln4, Nt5c3, Lamtor2, Smchd1, Rmi1, Ppp2r3a, Pagr1a, Hnrnpk, Gpsm2, Abtb2, Fhip1b, Rnaseh1,
Noxo1, Gfer, Gbe1, Farp2, Mmgt2, Lrrc75a, Btbd8, Epcam, Zfp639, Ndufab1, Txn2, Eif1ad, Banf1, Zcchc3, Xrcc6, Ndufs8, Desi1, 6820408C15Rik, Slc29a2, Rfc3, Snapc2, Sik2, Ddi2, Cactin, Akain1,
Snrpd1, Suco, Scg5, Ptpdc1, Mid1ip1, Taf1, Ing3, Ddx27, Exosc2, Kif20a, Fancd2, Emc3, Brd8, Tet3, Snrpa1, Cxcl10, Zfp36l2, Lin9, Sart1, Axin2, Vkorc1l1, Timm13, Trim59, Ivns1abp, Ccdc34,
Smarcc2, Opa1, Rbks, Phf5a, Cdh2, Babam2, Aco2, Klf11, H3c11, Impa2, Gpr180, Rab5c, Dhx40, Vps13a, Jpt1, Gphn, Elmod2, Phc1, Pgap6, Fancm, Myg1, Sbk1, Tsg101, Tmem107, Cyp46a1,
Poli, Magoh, Cnbp, Adsl, Polq, Nubp1, Lemd3, Tex14, Shoc2, Ccm2, Bbip1, Nudc, Atf1, Tomm20, Tcta, Rhoa, Nup54, Morc3, Klhl22, Apc, Uspl1, Tmem94, Snrpe, Scgb2b17, Scgb2b15
